# increased spike-wave discharge type I

Organism: Rattus norvegicus
Source: Rat Genome Database, Mammalian Phenotype annotations

increase in one type of epileptiformic electroencephalographic (EEG) activity detected in generalized absence epilepsy, characterized by immediate, bilaterally symmetric discharges, generalized over the cortex and lasting longer than spike-wave discharge type II

Genes whose perturbation gives this phenotype (2):
- Grin2b (glutamate ionotropic receptor NMDA type subunit 2B): PMID:40827489
- Hcn1 (hyperpolarization-activated cyclic nucleotide-gated potassium channel 1): PMID:30408474

Identifier: MP:0003217
Parent terms: is a abnormal spike wave discharge
